Transcription factor: HEY2 (hes related family bHLH transcription factor with YRPW motif 2)
Species: Homo sapiens
Database: ChEA3 tissue library, liver
Content: genes co-expressed with the factor in samples of this tissue

Co-expressed genes (300):
CLYBL, ASPDH, AZGP1, GRHPR, TMEM220, TTC36, HAAO, CDO1, ALDH2, DAO, QDPR, GLYAT, AMBP, BCHE, PHYH, RBP5, PON1, HMGCL, EVA1A, PXMP2, PON3, CYP27A1, LDHD, ACADL, PGLYRP2,
SERPINC1, FXYD1, HSD11B1, CYP39A1, A1BG, UPB1, CYP2J2, ADH1A, SERPINA4, HAO1, CFHR2, CYP2C9, FOLH1B, SLC27A5, ISOC1, GBA3, ANGPTL6, BHMT2, AIG1, GCDH, DHRS1, SMIM19, GNMT, PEMT, TMEM82,
CD14, MASP2, LCAT, RIDA, MTHFS, ECHS1, ABCG2, ZNF385B, ADI1, HAGH, BCKDHB, BBOX1, HGFAC, SMIM14, KLKB1, GSTZ1, SPRYD4, FUOM, TAPT1, ADH1C, HSD17B6, F12, FMO3, CYP4F2, BPHL,
TCEA3, FOLH1, SLC10A1, TMT1A, ADHFE1, SLC22A1, IDNK, DHRS12, MTARC2, HOGA1, NDRG2, DMGDH, ADH4, CMBL, SEC14L2, AZGP1P1, DCXR, PCK2, ADH1B, OTC, CRYL1, ECI2, ALDH8A1, AGMO, FBP1,
FETUB, HSD17B13, HPR, PIPOX, HADH, OGDHL, CYB5A, N4BP2L1, HIBADH, AADAT, IVD, CNGA1, GYS2, CYP2A6, AMT, CAT, RUNDC3B, IL27, GBP7, SRD5A2, DNAJC25, CCDC28A, PROC, LECT2, NIT2,
HNMT, PBLD, ACADS, SLC47A1, DHTKD1, PHYHD1, AKR1D1, CYP4A11, EPHX2, DNASE1L3, MMUT, SCP2, CYP4F12, SERPINA11, ACOT12, ALDH5A1, RGN, C11orf71, TTPA, FTCD, GIPC2, AADAC, MSRA, ADH6, ALB,
SPP2, SIRT5, DECR1, CIDEB, MAT1A, IGFALS, MGMT, APOC4, PRODH2, APCS, ALDH7A1, TUBE1, APOF, ARG1, TPMT, DEPDC7, CCL15-CCL14, TKFC, MCEE, KMO, ALDOB, HMGCS2, PRRG4, PCBD1, IYD,
GPD1, GLYATL1, SLC25A13, FAAH, NADK2, BDH1, GLS2, PDK2, ACADM, ACOX2, PECR, SDHD, FMO4, SLC2A2, AKR1C4, ALDH9A1, HAO2, DHRS4, CBR4, C8B, ECHDC3, SHMT1, ADK, CCND2P1, CYP2C8,
CTSO, HRG, GCGR, DPYS, ABHD14B, CCL16, ALDH6A1, AGXT, PANK1, EPB41L4B, OAF, KHK, RDH16, RBP4, CYP4A22, ETFRF1, ZGPAT, RORC, APOC1, GATM, PFKFB1, NAT8, ATPAF1, EHHADH, AGMAT,
RBKS, ACAT1, NAAA, GSTA1, FAHD2A, PGM1, ETNPPL, CLEC4G, C3P1, PROZ, UROC1, TMEM176A, CNDP1, SLC25A47, BDH2, NAT2, SAT2, SULT1A2, ACBD4, FH, HSD17B8, ARID3C, SLC6A1, SARDH, ENO3,
C1R, MOGAT2, PLPP3, ACBD5, FAM149A, GAS2, HSD17B10, PCK1, ABCG5, MPLKIP, NR0B2, F13B, PEX11G, SLC25A20, MAP1LC3A, MAOB, ACSM3, ACAA2, MRPL32, SDHB, LIME1, SFXN2, PCTP, MACROD1, XDH,
ADAMTS13, SPSB3, CYP2D6, NMRK1, PIGV, SLC17A3, ISOC2, HPN, SEPTIN4, RMDN2, ECM2, KNG1, THNSL1, TMEM205, ST3GAL6, NAGS, MASP1, CHN2, BAAT, ABCG8, EFHD1, ACSM2B, SLC25A18, DIO1, RAMP3
